CORUM
Organism: Mus musculus
Source: Enrichr
Each entry lists subunits of a protein complex or assembly.

Itgb2, Itgax, Icam4 (Itgax-Itgb2-Icam4 complex (mouse))
Kif5a, Kif5b, LOC100047609 (KLC1-nKHC-uKHC kinesin complex (mouse))
Kif5a, Kif5b, Klc2 (KLC2-nKHC-uKHC kinesin complex (mouse))
Keap1, Cul3, Nfe2l2 (Keap1-Nrf2-Cul3 complex (mouse))
Ap1g1, Ap1g2, Kif13a, Ap1b1, Ap1m1 (Kif13a-AP1 complex (mouse))
Phaf1, Kif17 (Kif17-Lin10 complex (mouse))
Grin2b, Phaf1, Lin7b, Cask, Lin7a, Kif17 (Kif17-Lin10-Lin2-Lin7-NR2B complex (mouse))
LOC100044363, Ctnnd1, Kif3b, Ctnnb1, Kifap3 (Kif3-cadherin-catenin complex (mouse))
Kcnj10, Dmd (Kir4.1-dystrophin complex, cortical astrocytes (mouse))
Kcnj11, Abcc8 (Kir6.2-Sur1 complex (mouse))
Klf5, Pias1 (Klf5-Pias1 complex (mouse))
Ksr1, Csnk2a1, Csnk2b, LOC100046483 (Ksr1-CK2 complex (mouse))
Map2k2, Ksr1, Map2k1, Braf (Ksr1-Mek-Braf complex, EGF induced (mouse))
Map2k2, Map2k1, Ksr1, Mapk3, Mapk1, Braf (Ksr1-Mek-Braf-Erk complex, EGF induced (mouse))
Ksr1, Ppp2r1a, Ppp2ca (Ksr1-PP2A core enzyme complex (Ppp2r1a, Ppp2ca), untreated (mouse))
Ksr1, Ppp2r2b, Ppp2r1a, Ppp2ca (Ksr1-PP2A holoenzyme complex (Ppp2r1a, Ppp2r2b, Ppp2ca), PDGF stimulated (mouse))
Lat2, Grb2 (Lab-Grb2 complex, BCR stimulated (mouse))
Lmo2, Ldb1, Tal1, Tcf3, Gata1 (Ldb1-Lmo2-Gata-1-Tal1-E47 complex (mouse))
Lef1, Tle1 (Lef1-Tle1 complex (mouse))
Lef1, Tle1, Ctnnb1 (Lef1-Tle1-Ctnnb1 complex (mouse))
Prkcz, Traf6, Sqstm1, Limd1 (Limd1-p62-Traf6-Prkcz complex (mouse))
Notch3, Maml2, Rbpj (MAML2-RBP-Jkappa-Notch3 complex (mouse))
Notch3, Maml3, Rbpj (MAML3-RBP-Jkappa-Notch3 complex (mouse))
Dusp6, Csnk2a1 (MKP3-CK2alpha complex (mouse))
Mxd1, Sin3b, LOC100048299 (Mad-Max-mSin3B complex (mouse))
Mxd1, Sin3a, LOC100048299 (Mad-Max-mSin3a complex (mouse))
Cdkn2a, Gm10288, Trp53, Mdm2 (Mdm2-P53 complex (mouse))
Rec8, GM8892, Sycp3, Smc1b (Meiotic cohesin complex (mouse))
Map3k1, Axin1 (Mekk1-Axin complex (mouse))
Map3k1, LOC100046119, Cd40, Traf2, Ikbkg (Membrane-associated multicomponent signaling complex, anti-CD40 stimulated (Cd40, Ikbkg, Map3k1, Traf2, Ube2n) (mouse))
Dpysl2, Actb, Hsp90ab1, Ckb, Mt3, Hspa1b (Metallothionein-3 complex (mouse))
Mtx2, Mtx1 (Metaxin complex (mouse))
Mxd1, Mlx (Mlx-Mad1 complex (mouse))
Mlx, Mlxip (MondoA-Mlx complex (mouse))
Itga3, Rabif (Mss4-Itga3 complex (mouse))
Itga7, Rabif (Mss4-Itga7 complex (mouse))
Hsp90ab1, Ckb, Mt3 (Mt3-Hsp84-Ck complex (mouse))
Map3k1, LOC100046119, Cd40, Traf2, Ikbkg, Birc2, Birc3 (Multicomponent signaling complex, anti-CD40 stimulated,(Birc2, Birc3, Cd40, Ikbkg, Map3k1, Traf2, Ube2n) (mouse))
H4c16, Msh6, Msh2 (MutS-alpha-histone H4 complex (mouse))
Myod1 (Myod1 homodimer complex (mouse))
